maintenance of translational fidelity
Xenopus tropicalis, Gene Ontology annotations

Suppression of the occurrence of translational errors, such as codon-anticodon mis-paring, during the process of translation of a protein using an mRNA template.

Identifier: GO:1990145
Parent terms: is a macromolecule biosynthetic process; part of translation
Aspect: biological process
Evidence codes: IBA biological aspect of ancestor

Genes annotated directly (1):
- rps12 (ribosomal protein S12): involved in, IBA
